# stroke

Organism: Xenopus laevis
Source: Alliance of Genome Resources disease annotations
Evidence codes: IEA electronic annotation

A cerebrovascular disease that is characterized by disruption of blood flow to the brain resulting in damage to brain cells due to a lack of oxygen.

Associated genes (126):
- ptgs2.L (prostaglandin-endoperoxide synthase 2 L homeolog): implicated via orthology, IEA based on PTGS2 (Hsa)
- adamts12.L (ADAM metallopeptidase with thrombospondin type 1 motif 12 L homeolog): implicated via orthology, IEA based on ADAMTS12 (Hsa)
- vcam1.L (vascular cell adhesion molecule 1 L homeolog): implicated via orthology, IEA based on VCAM1 (Hsa)
- nppa.L (natriuretic peptide A L homeolog): implicated via orthology, IEA based on NPPA (Hsa)
- fgb.S (fibrinogen beta chain S homeolog): implicated via orthology, IEA based on FGB (Hsa)
- il10.S (interleukin 10 S homeolog): implicated via orthology, IEA based on IL10 (Hsa)
- pde4d.S (phosphodiesterase 4D S homeolog): implicated via orthology, IEA based on PDE4D (Hsa)
- igf1r.L (insulin like growth factor 1 receptor L homeolog): implicated via orthology, IEA based on IGF1R (Hsa)
- f13a1.S (coagulation factor XIII, A1 polypeptide S homeolog): implicated via orthology, IEA based on F13A1 (Hsa)
- vcam1.S (vascular cell adhesion molecule 1 S homeolog): implicated via orthology, IEA based on VCAM1 (Hsa)
- enpp1.L (ectonucleotide pyrophosphatase/phosphodiesterase 1 L homeolog): implicated via orthology, IEA based on ENPP1 (Hsa)
- myh15.L (myosin heavy chain 15 L homeolog): implicated via orthology, IEA based on MYH15 (Hsa)
- pak1.S (p21 protein (Cdc42/Rac)-activated kinase 1 S homeolog): marker via orthology, IEA based on PAK1 (Hsa)
- sell.S (selectin L S homeolog): implicated via orthology, IEA based on SELL (Hsa)
- tnfrsf11b.S (tumor necrosis factor receptor superfamily member 11b S homeolog): marker via orthology, IEA based on TNFRSF11B (Hsa)
- agt.L (angiotensinogen L homeolog): implicated via orthology, IEA based on AGT (Hsa)
- cd40.S (CD40 molecule, TNF receptor superfamily member 5 S homeolog): marker via orthology, IEA based on CD40 (Hsa)
- mthfr.L (methylenetetrahydrofolate reductase (NAD(P)H) L homeolog): implicated via orthology, IEA based on MTHFR (Hsa)
- gas6.S (growth arrest specific 6 S homeolog): implicated via orthology, IEA based on GAS6 (Hsa)
- mmp9.2.L (matrix metallopeptidase 9 gene 2 L homeolog): implicated via orthology, IEA based on MMP9 (Hsa)
- itgb3.L (integrin subunit beta 3 L homeolog): implicated via orthology, IEA based on ITGB3 (Hsa)
- ctnnb1.L (catenin beta 1 L homeolog): marker via orthology, IEA based on CTNNB1 (Hsa)
- hmgcr.S (3-hydroxy-3-methylglutaryl-CoA reductase S homeolog): implicated via orthology, IEA based on HMGCR (Hsa)
- fgg.L (fibrinogen gamma chain L homeolog): implicated via orthology, IEA based on FGG (Hsa)
- cd40.L (CD40 molecule, TNF receptor superfamily member 5 L homeolog): marker via orthology, IEA based on CD40 (Hsa)
- hmox1.L (heme oxygenase 1 L homeolog): implicated via orthology, IEA based on HMOX1 (Hsa)
- kng1.S (kininogen 1 S homeolog): implicated via orthology, IEA based on KNG1 (Hsa)
- ucp2.L (uncoupling protein 2 (mitochondrial, proton carrier) L homeolog): implicated via orthology, IEA based on UCP2 (Hsa)
- kng1.L (kininogen 1 L homeolog): implicated via orthology, IEA based on KNG1 (Hsa)
- scnn1a.S (sodium channel, non voltage gated 1 alpha subunit S homeolog): implicated via orthology, IEA based on SCNN1A (Hsa)
- mmp9.2.S (matrix metallopeptidase 9 gene 2 S homeolog): implicated via orthology, IEA based on MMP9 (Hsa)
- ifng.S (interferon gamma S homeolog): marker via orthology, IEA based on IFNG (Hsa)
- adipoq.L (adiponectin, C1Q and collagen domain containing L homeolog): marker via orthology, IEA based on ADIPOQ (Hsa)
- proz.L (protein Z, vitamin K-dependent plasma glycoprotein L homeolog): implicated via orthology, IEA based on PROZ (Hsa)
- il4r.S (interleukin 4 receptor S homeolog): implicated via orthology, IEA based on IL4R (Hsa) | marker via orthology, IEA based on IL4R (Hsa)
- ucp2.S (uncoupling protein 2 (mitochondrial, proton carrier) S homeolog): implicated via orthology, IEA based on UCP2 (Hsa)
- mmp1.L (matrix metallopeptidase 1 L homeolog): implicated via orthology, IEA based on MMP1 (Hsa)
- fgb.L (fibrinogen beta chain L homeolog): implicated via orthology, IEA based on FGB (Hsa)
- mthfr.S (methylenetetrahydrofolate reductase (NAD(P)H) S homeolog): implicated via orthology, IEA based on MTHFR (Hsa)
- nefl.L (neurofilament light chain L homeolog): marker via orthology, IEA based on NEFL (Hsa)
- f13a1.L (coagulation factor XIII, A1 polypeptide L homeolog): implicated via orthology, IEA based on F13A1 (Hsa)
- alox5ap.S (arachidonate 5-lipoxygenase activating protein S homeolog): implicated via orthology, IEA based on ALOX5AP (Hsa)
- ptgs2.S (prostaglandin-endoperoxide synthase 2S homeolog): implicated via orthology, IEA based on PTGS2 (Hsa)
- f12.L (coagulation factor 12 (Hageman factor) L homeolog): implicated via orthology, IEA based on F12 (Hsa)
- nppa.S (natriuretic peptide A S homeolog): implicated via orthology, IEA based on NPPA (Hsa)
- mif.L (macrophage migration inhibitory factor L homeolog): marker via orthology, IEA based on MIF (Hsa)
- serpine1.L (serpin peptidase inhibitor, clade E (nexin, plasminogen activator inhibitor type 1), member 1 L homeolog): marker via orthology, IEA based on SERPINE1 (Hsa)
- tnf.S (tumor necrosis factor S homeolog): implicated via orthology, IEA based on TNF (Hsa)
- kl.S (klotho S homeolog): implicated via orthology, IEA based on KL (Hsa)
- ndufc2.S (NADH:ubiquinone oxidoreductase subunit C2 S homeolog): implicated via orthology, IEA based on NDUFC2 (Hsa)
- fabp2.S (fatty acid binding protein 2 S homeolog): implicated via orthology, IEA based on FABP2 (Hsa)
- gpx3.L (glutathione peroxidase 3 L homeolog): marker via orthology, IEA based on GPX3 (Hsa)
- csf3.S (colony stimulating factor 3 S homeolog): implicated via orthology, IEA based on CSF3 (Hsa)
- adamts2.S (ADAM metallopeptidase with thrombospondin type 1 motif 2 S homeolog): implicated via orthology, IEA based on ADAMTS2 (Hsa)
- igf1.S (insulin like growth factor 1 S homeolog): marker via orthology, IEA based on IGF1 (Hsa)
- adipoq.S (adiponectin, C1Q and collagen domain containing S homeolog): marker via orthology, IEA based on ADIPOQ (Hsa)
- fgg.S (fibrinogen gamma chain S homeolog): implicated via orthology, IEA based on FGG (Hsa)
- alb.S (albumin S homeolog): marker via orthology, IEA based on ALB (Hsa)
- lif.L (LIF, interleukin 6 family cytokine L homeolog): marker via orthology, IEA based on LIF (Hsa)
- tnni3.S (troponin I3, cardiac type S homeolog): marker via orthology, IEA based on TNNI3 (Hsa)
- tnni3.L (troponin I3, cardiac type L homeolog): marker via orthology, IEA based on TNNI3 (Hsa)
- nos3.L (nitric oxide synthase 3 L homeolog): implicated via orthology, IEA based on NOS3 (Hsa)
- hdac2.L (histone deacetylase 2 L homeolog): marker via orthology, IEA based on HDAC2 (Hsa)
- gas6.L (growth arrest specific 6 L homeolog): implicated via orthology, IEA based on GAS6 (Hsa)
- sell.L (selectin L L homeolog): implicated via orthology, IEA based on SELL (Hsa)
- csf3.L (colony stimulating factor 3 L homeolog): implicated via orthology, IEA based on CSF3 (Hsa)
- nefl.S (neurofilament light chain S homeolog): marker via orthology, IEA based on NEFL (Hsa)
- mmp2.S (matrix metallopeptidase 2 S homeolog): marker via orthology, IEA based on MMP2 (Hsa)
- bchel.S: marker via orthology, IEA based on BCHE (Hsa)
- bche.S (butyrylcholinesterase S homeolog): marker via orthology, IEA based on BCHE (Hsa)
- agxt2.L (alanine--glyoxylate aminotransferase 2 L homeolog): implicated via orthology, IEA based on AGXT2 (Hsa)
- aldoc.L (aldolase, fructose-bisphosphate C L homeolog): marker via orthology, IEA based on ALDOC (Hsa)
- gstm1.S (glutathione S-transferase mu 1 S homeolog): implicated via orthology, IEA based on GSTM1 (Hsa)
- adamts2.L (ADAM metallopeptidase with thrombospondin type 1 motif 2 L homeolog): implicated via orthology, IEA based on ADAMTS2 (Hsa)
- col4a2.S (collagen, type IV, alpha 2 S homeolog): implicated via orthology, IEA based on COL4A2 (Hsa)
- ctnnb1.S (catenin beta 1 S homeolog): marker via orthology, IEA based on CTNNB1 (Hsa)
- ace.L (angiotensin I converting enzyme L homeolog): implicated via orthology, IEA based on ACE (Hsa)
- agxt2.S (alanine--glyoxylate aminotransferase 2 S homeolog): implicated via orthology, IEA based on AGXT2 (Hsa)
- il6.L (interleukin 6 L homeolog): implicated via orthology, IEA based on IL6 (Hsa)
- scnn1a.L (sodium channel, non voltage gated 1 alpha subunit L homeolog): implicated via orthology, IEA based on SCNN1A (Hsa)
- serpine1.S (serpin peptidase inhibitor, clade E (nexin, plasminogen activator inhibitor type 1), member 1 S homeolog): marker via orthology, IEA based on SERPINE1 (Hsa)
- il6.S (interleukin 6 S homeolog): implicated via orthology, IEA based on IL6 (Hsa)
- hdac2.S (histone deacetylase 2 S homeolog): marker via orthology, IEA based on HDAC2 (Hsa)
- il10.L (interleukin 10 L homeolog): implicated via orthology, IEA based on IL10 (Hsa)
- hmgcr.L (3-hydroxy-3-methylglutaryl-CoA reductase L homeolog): implicated via orthology, IEA based on HMGCR (Hsa)
- kl.L (klotho L homeolog): implicated via orthology, IEA based on KL (Hsa)
- hmox1.S (heme oxygenase 1 S homeolog): implicated via orthology, IEA based on HMOX1 (Hsa)
- bche.L (butyrylcholinesterase L homeolog): marker via orthology, IEA based on BCHE (Hsa)
- col4a1.S (collagen, type IV, alpha 1 S homeolog): implicated via orthology, IEA based on COL4A1 (Hsa)
- il4r.L (interleukin 4 receptor L homeolog): marker via orthology, IEA based on IL4R (Hsa) | implicated via orthology, IEA based on IL4R (Hsa)
- ifng.L (interferon gamma L homeolog): marker via orthology, IEA based on IFNG (Hsa)
- ahsg.L (alpha-2-HS-glycoprotein L homeolog): marker via orthology, IEA based on AHSG (Hsa)
- igf1.L (insulin like growth factor 1 L homeolog): marker via orthology, IEA based on IGF1 (Hsa)
- agt.S (angiotensinogen S homeolog): implicated via orthology, IEA based on AGT (Hsa)
- ldlr.L (low density lipoprotein receptor L homeolog): implicated via orthology, IEA based on LDLR (Hsa)
- tnfrsf11b.L (tumor necrosis factor receptor superfamily member 11b L homeolog): marker via orthology, IEA based on TNFRSF11B (Hsa)
- pon2.L (paraoxonase 2 L homeolog): implicated via orthology, IEA based on PON2 (Hsa)
- pde4d.L (phosphodiesterase 4D L homeolog): implicated via orthology, IEA based on PDE4D (Hsa)
- fabp2.L (fatty acid binding protein 2 L homeolog): implicated via orthology, IEA based on FABP2 (Hsa)
- col4a1.L (collagen, type IV, alpha 1 L homeolog): implicated via orthology, IEA based on COL4A1 (Hsa)
- alb.L (albumin L homeolog): marker via orthology, IEA based on ALB (Hsa)
- ldlr.S (low density lipoprotein receptor S homeolog): implicated via orthology, IEA based on LDLR (Hsa)
- pak1.L (p21 protein (Cdc42/Rac)-activated kinase 1 L homeolog): marker via orthology, IEA based on PAK1 (Hsa)
- f2.L (coagulation factor II, thrombin L homeolog): implicated via orthology, IEA based on F2 (Hsa)
- col4a2.L (collagen, type IV, alpha 2 L homeolog): implicated via orthology, IEA based on COL4A2 (Hsa)
- f2.S (coagulation factor II, thrombin S homeolog): implicated via orthology, IEA based on F2 (Hsa)
- ache.S (acetylcholinesterase (Cartwright blood group) S homeolog): marker via orthology, IEA based on ACHE (Hsa)
- alox5ap.L (arachidonate 5-lipoxygenase activating protein L homeolog): implicated via orthology, IEA based on ALOX5AP (Hsa)
- cd63.S (CD63 molecule S homeolog): marker via orthology, IEA based on CD63 (Hsa)
- ephx2.L (epoxide hydrolase 2, cytoplasmic L homeolog): implicated via orthology, IEA based on EPHX2 (Hsa)
- itga2.L (integrin subunit alpha 2 L homeolog): implicated via orthology, IEA based on ITGA2 (Hsa)
- pla2g7.L (phospholipase A2 group VII L homeolog): marker via orthology, IEA based on PLA2G7 (Hsa)
- plat.L (plasminogen activator, tissue L homeolog): marker via orthology, IEA based on PLAT (Hsa)
- tnf.L (tumor necrosis factor L homeolog): implicated via orthology, IEA based on TNF (Hsa)
- mmp1.S (matrix metallopeptidase 1 S homeolog): implicated via orthology, IEA based on MMP1 (Hsa)
- mmp9.S (matrix metallopeptidase 9 gene 1 S homeolog): implicated via orthology, IEA based on MMP9 (Hsa)
- lif.S (LIF, interleukin 6 family cytokine S homeolog): marker via orthology, IEA based on LIF (Hsa)
- avp.L (arginine vasopressin L homeolog): marker via orthology, IEA based on AVP (Hsa)
- avp.S (arginine vasopressin S homeolog): marker via orthology, IEA based on AVP (Hsa)
- rnls.L (renalase, FAD-dependent amine oxidase L homeolog): implicated via orthology, IEA based on RNLS (Hsa)
- pon2.S (paraoxonase 2 S homeolog): implicated via orthology, IEA based on PON2 (Hsa)
- cd63.L (CD63 molecule L homeolog): marker via orthology, IEA based on CD63 (Hsa)
- ache.L (acetylcholinesterase (Cartwright blood group) L homeolog): marker via orthology, IEA based on ACHE (Hsa)
- igf1r.S (insulin like growth factor 1 receptor S homeolog): implicated via orthology, IEA based on IGF1R (Hsa)
- gpx3.S (glutathione peroxidase 3 S homeolog): marker via orthology, IEA based on GPX3 (Hsa)
- bchel.L (butyrylcholinesterase like L homeolog): marker via orthology, IEA based on BCHE (Hsa)

Further genes annotated to more specific terms (90):
a2m.S adm.L adm.S aldh2.L apoa5.L apoa5.S apob.L apob.S apoe.L apoe.S app.L app.S bhmt.L brinp3.L brinp3.S cbs.L cbs.S cfh.L cfh.S crp.2.L crp.2.S crp.4.L crp.L cxcl10.L cxcl10.S
cyp2r1.L cyp2r1.S epo.L epo.S f5.L f7.S folh1.L gch1.L gch1.S grin1.L grin1.S gsn.L gsn.S hif1a.L hif1a.S hmgb1.L hmgb1.S hnf1a.L hnf1a.S htra1.L htra1.S itga9.L kalrn.L kalrn.S kcnn4.L
kcnn4.S lipg.L lipg.S lta.L lta.S ltc4s.2.L mhc1-uaa.L mtr.L myrf.L myrf.S ncam1.L ncam1.S notch3.L notch3.S ntrk2.L ntrk2.S park7.L park7.S pdx1.L pdx1.S phactr1.L phactr1.S prkcg.L prkcg.S pros1.L
pros1.S ptgis.L rbp4.L rbp4.S shh.L shh.S slc12a2.L slc12a2.S sos1.L sos1.S tbxas1.L tbxas1.S tomm40.L tomm40.S tyms.L

Identifier: DOID:0051061
Synonyms: Acute Cerebrovascular Accident; acute cerebrovascular accidents; Acute Stroke; Acute Strokes; Apoplexy; Brain Vascular Accident
Parent terms: is a cerebrovascular disease
Child terms with annotated genes: brain infarction (118)
